GO term: regulation of ubiquitin-dependent protein catabolic process
Species: Drosophila melanogaster
Database: Gene Ontology annotations
Description: Any process that modulates the frequency, rate or extent of ubiquitin-dependent protein catabolic process.
Identifier: GO:2000058
Synonyms: regulation of protein ubiquitination during ubiquitin-dependent protein breakdown; regulation of protein ubiquitination during ubiquitin-dependent protein catabolism; regulation of protein ubiquitination during ubiquitin-dependent protein degradation; regulation of protein ubiquitinylation during ubiquitin-dependent protein catabolic process; regulation of protein ubiquitinylation during ubiquitin-dependent protein catabolism; regulation of protein ubiquitylation during ubiquitin-dependent protein catabolic process
Parent terms: is a regulation of protein catabolic process
Regulates: regulates ubiquitin-dependent protein catabolic process
Child terms with annotated genes: regulation of proteasomal ubiquitin-dependent protein catabolic process (62); negative regulation of ubiquitin-dependent protein catabolic process (17); positive regulation of ubiquitin-dependent protein catabolic process (55)
Aspect: biological process
Evidence codes: IBA biological aspect of ancestor

Genes annotated directly (3):
- CG15445 (uncharacterized protein): involved in, IBA
- CG5111 (uncharacterized protein): involved in, IBA
- Ube3a (Ubiquitin protein ligase E3A): involved in, IBA

Further genes annotated to more specific terms (73):
Apc2, eIF4A, Roc1a, ebi, Ufd4, Cul1, Usp47, wds, abo, Kcmf1, lncRNA:Vinr, fzr, Fbl6, fzy, cort, CG9951, SkpA, Rnf146, eIF3h, Pka-C1, sordd1, UbcE2H, EloB, ex, CG12147,
EloC, STUB1, mir-306, Usp5, hpRNA:CR33940, PI31, CG14105, Cul2, phyl, Axn, CG13887, Dlish, poe, dco, CG6420, crb, CkIalpha, CkIIalpha, sgg, Sou, TER94, mir-79, CG8209, Pomp, trbl,
Vhl, hpo, Ufd1, CG4497, muskelin, slmb, sip3, CG30496, CSN4, CG31855, CG9962, rpr, RanBPM, CSN5, fzr2, CG2577, hpRNA:CR32205, CG9062, Ubc6, pll, Usp12-46, Tnks, sina
